LINC00955
Homo sapiens, Enrichr library lncHUB lncRNA Co-Expression

Set type: genes whose expression correlates most with the named gene across public RNA-seq samples
Resource: https://amp.pharm.mssm.edu/lnchub/

Genes (100):
SLC25A34 MIOX SUCLG1 SLC6A19 MOGAT2 TMPRSS15 SLC36A2 CEACAM18 RNF212B FABP2 DHDH PHGR1 FAM151A SLC13A2 SLC39A5 CES2 LCT SI ALDH6A1 TRIM40 ALPI BTNL8 AXDND1 AGXT2 MYO7B
TMEM174 AQP10 SLC7A7 ERICH4 SLC2A7 LRRC66 TUBAL3 LRRC19 C17orf78 SLC22A8 BKGD NHERF4 SLC22A6 MS4A18 SLC34A3 ANPEP C11orf86 MYO1A XPNPEP2 PBLD TM4SF20 CHST5 MEP1B BTNL3 MS4A10
SLC13A3 ACY1 PEPD CDHR2 SLC5A1 PCK1 DGAT1 TMEM236 RNF186 SLC23A1 MGAM ACY3 GALM TMEM253 NLRP6 ENPP7 SLC22A12 HNF4G SLC7A9 AGMAT MTTP ANKRD40CL SLC34A1 APOBEC1 CHP2
SMIM24 GATM UGT2B7 CTXN3 NPHS2 MSRA DHRS11 MEP1A RBP2 OTOP3 SLC15A1 BCO1 GIPC2 C3orf85 TM6SF2 CDHR5 ACOT11 CRYL1 ABHD14A-ACY1 TMEM150B NAALADL1 ALDOB ASAH2 SLC22A13 SLC5A12
